Sezary Syndrome
Homo sapiens, Harmonizome dataset DisGeNET Gene-Disease Associations

Link: https://www.disgenet.org/browser/0/1/0/C0036920
Set type: disease
Association: gene-disease associations curated from genetic association studies
Measurement: genetic association by data aggregation from genome-wide association and other genetic association studies

Genes (179):
CDO1 CADM1 PRSS55 CCL17 EPHA4 IFNG ARRB2 TP53 CCR4 IL2 CDKN1B KLHL42 PIK3CA TSPYL2 BRD9 NFKB1 MYDGF HHEX IL31 PARP1 CTSB STAT4 TNFSF10 DPP4 MYCL
RRBP1 CD47 HRAS SATB1 KMT2D BIN1 HLA-DQB1 PAM CXCL13 CARD11 AKT1 TNFRSF8 BRAF RAG2 JAK2 TNFAIP3 CD4 ERBB2 GATA3 NAV3 IL17F IER3 CCL21 POT1 TNF
PTEN IL23A JAK3 SELPLG PIK3CD TCF3 PIK3CB IL32 TWIST1 SLC8A1 STAT5B CD40 CXCL10 MTAP CCR10 ZNF217 CRISP2 IL5 PPP1R1A MYC KIR3DL2 CCR7 RAF1 TET2 IL18R1
LILRB1 BCL10 DNMT3A IL22 IL15 NCR1 IKBKB NKG7 CDKN2A ABL1 SMARCB1 STAT5A PDCD10 SDC4 SMARCA1 CDKN2B TNFRSF10B NTRK1 LBR CD40LG SELL ATM AHI1 ARHGEF7 MYBL2
ASCC1 ANXA5 CD28 TAC1 PRKAR1A KLRC4-KLRK1 HM13 CTLA4 KIR2DL3 IL2RG ZEB1 TGFB1 HLA-G IL7 JUND KMT2C KRAS CCND1 IL17A SMARCA4 STAT3 IL21 TNFSF11 NRAS IL13
IL25 PAK1 TGFBR2 SPZ1 TIGIT NEDD4L MDM2 CCL5 IL10 PIK3CG CBL FAS IL21R IL4 TRA CHD3 THBS1 EBI3 ARID1A RUNX3 TNFRSF1A FCRL3 LCK KIR2DL1 CD44
HELLS CXCL8 KLRK1 DNM3 CD164 CCL19 RTEL1 MAPK1 FOXP3 PLS3 RPS6KA1 PRKG1 PLCG1 NR0B2 FGFR1 TOX BCR JUNB SOAT1 GATA6 CREBBP TNFRSF1B SOCS3 CMTM2 RB1
TRB TBX21 SLFN12 PTPN6
